Organism: Mus musculus
Source: MSigDB 2026.2.Mm, Mammalian Phenotype Ontology

Members (30):
- Frmd4b (FERM domain containing 4B)
- Sars1 (seryl-tRNA synthetase 1)
- Trip13 (thyroid hormone receptor interactor 13)
- Dct (dopachrome tautomerase)
- Bloc1s5 (biogenesis of lysosomal organelles complex-1, subunit 5, muted)
- Dtnbp1 (dystrobrevin binding protein 1)
- Epb41l1 (erythrocyte membrane protein band 4.1 like 1)
- Rab38 (RAB38, member RAS oncogene family)
- Slc38a8 (solute carrier family 38, member 8)
- Tyrp1 (tyrosinase-related protein 1)
- Fshr (follicle stimulating hormone receptor)
- Hsf4 (heat shock transcription factor 4)
- Tyr (tyrosinase)
- Lyst (lysosomal trafficking regulator)
- Aasdhppt (aminoadipate-semialdehyde dehydrogenase-phosphopantetheinyl transferase)
- Col18a1 (collagen, type XVIII, alpha 1)
- Hps1 (HPS1, biogenesis of lysosomal organelles complex 3 subunit 1)
- Mitf (melanogenesis associated transcription factor)
- Pitx2 (paired-like homeodomain transcription factor 2)
- Hps3 (HPS3, biogenesis of lysosomal organelles complex 2 subunit 1)
- Ccdc28a (coiled-coil domain containing 28A)
- Vps33a (VPS33A CORVET/HOPS core subunit)
- Tmem98 (transmembrane protein 98)
- Slc24a5 (solute carrier family 24, member 5)
- Pitx3 (paired-like homeodomain transcription factor 3)
- Abi2 (abl interactor 2)
- Eddm3b (epididymal protein 3B)
- Kdm8 (lysine (K)-specific demethylase 8)
- Gpnmb (glycoprotein (transmembrane) nmb)
- Hps5 (HPS5, biogenesis of lysosomal organelles complex 2 subunit 2)

Gene set: MP_ABNORMAL_IRIS_PIGMENTATION
anomalous coloring of the adjustable membrane, composed of the stroma and pigmented epithelium, located just in front of the crystalline lens within the eye
Exact source: MP:0005102
